Organism: Macaca mulatta
Source: Gene Ontology annotations
Aspect: molecular function
Evidence codes: IEA electronic annotation

Genes annotated directly (1):
- ALDH1B1: enables, IEA

GO term: acetaldehyde dehydrogenase (NAD+) activity
Catalysis of the reaction: acetaldehyde + NAD+ + H2O = acetate + NADH + 2 H+.
Identifier: GO:0140087
Parent terms: is a aldehyde dehydrogenase (NAD+) activity
